Organism: Caenorhabditis elegans
Source: WormBase anatomy annotations

Genes expressed here (38):
- arl-13 (ADP-ribosylation factor-like protein 13B): WBPaper00024444
- arl-6 (ADP-ribosylation factor-like protein 6): WBPaper00024444
- atp-2 (ATP synthase subunit beta, mitochondrial): WBPaper00024944
- bas-1 (Aromatic-L-amino-acid decarboxylase): uncertain, WBPaper00024422
- bbs-5 (BBSome complex member bbs-5): WBPaper00013451
- che-13 (Intraflagellar transport protein che-13): WBPaper00005786
- che-2 (WD_REPEATS_REGION domain-containing protein): WBPaper00003761
- chn-1 (E3 ubiquitin-protein ligase CHIP): uncertain, WBPaper00006537
- cwp-5 (Coexpressed With Polycystins): WBPaper00036024
- dop-4 (Dopamine receptor 4): WBPaper00026646
- eat-20 (Abnormal pharyngeal pumping eat-20): WBPaper00003907
- eff-1 (Protein kinase domain-containing protein): uncertain, WBPaper00005122
- egl-2 (Potassium voltage-gated channel protein eag): uncertain, WBPaper00003771
- gly-2 (Alpha-1,6-mannosylglycoprotein 6-beta-N-acetylglucosaminyltransferase): uncertain, WBPaper00005377
- hsp-43 (SHSP domain-containing protein): uncertain, WBPaper00004387
- ida-1 (Receptor-type tyrosine-protein phosphatase-like ida-1): WBPaper00004433
- ins-2 (putative insulin-like peptide beta-type 2): WBPaper00004623
- klp-6 (Kinesin-like protein): WBPaper00025021
- ldb-1 (LIM domain-binding protein 1;LIM interaction domain-containing protein): WBPaper00004360
- lov-1 (Location of vulva defective 1): WBPaper00003680; WBPaper00024944
- mab-20 (Semaphorin-2A): WBPaper00003939
- mab-3 (Protein male abnormal 3): WBPaper00004324
- mec-6 (Mechanosensory abnormality protein 6): WBPaper00005591
- nhr-22 (Nuclear hormone receptor family member nhr-22): uncertain, WBPaper00006194
- nphp-1 (Nephrocystin-1-like protein): WBPaper00025076
- nphp-4 (uncharacterized protein): WBPaper00025076
- osm-5 (Intraflagellar transport protein 88 homolog): WBPaper00004603
- osm-9 (Ion transport domain-containing protein): WBPaper00031243
- pkd-2 (Polycystin-2): WBPaper00003680; WBPaper00004854; WBPaper00024944; 3 more
- rcan-1 (Calcipressin-like protein): uncertain, WBPaper00005829
- smp-2 (Sema domain-containing protein): uncertain, WBPaper00005258
- sop-3 (Mediator complex subunit 1;Mediator of RNA polymerase II transcription subunit 1.1): WBPaper00004616
- srd-1 (Serpentine receptor class delta-1): uncertain, WBPaper00002314
- stam-1 (Signal transducing adapter molecule 1): WBPaper00030801
- sto-3 (Stomatin-3): WBPaper00056324
- ten-1 (EGF-like domain-containing protein;Teneurin-1;Tox-GHH domain-containing protein): WBPaper00025239
- unc-130 (Forkhead box protein unc-130): WBPaper00004380
- unc-18 (Acetylcholine regulator unc-18): uncertain, WBPaper00028400

Genes expressed here: WBPaper00024175 (4):
- bbs-1 (BBSome complex member BBS1)
- bbs-2 (BBSome complex member bbs-2)
- bbs-8 (Tetratricopeptide repeat protein 8)
- osm-12 (BBSome complex member bbs-7)

Genes expressed here: uncertain, WBPaper00013489 (13):
AH6.3 aptf-4 ceh-48 ces-2 cwp-1 cwp-2 cwp-3 cwp-4 egl-46 hlh-10 srw-140 tbb-4 twk-9

Structure: R8BL
Post-embryonic cell of pedigree TL.appaaapa, male sensory rays, neuron, darkly staining tip, open to outside.
Identifier: WBbt:0003990
Synonyms: TL.appaaapa
Parent terms: is a post-embryonic cell; is a R8B; part of ray 8 left
